Organism: Homo sapiens
Source: CellMarker 2.0
Tissue: Pluripotent stem cell
Condition: normal

Marker genes (1):
- Coxsackievirus and adenovirus receptor: experiment (PMID 25762001)

Cell type: Flk1+ mesodermal cell, Pluripotent stem cell
Cell Ontology: CL:0000222
Papers: Expression of coxsackievirus and adenovirus receptor separates hematopoietic and cardiac progenitor cells in fetal liver kinase 1-expressing mesoderm. Stem cells translational medicine 2015 (PMID 25762001)
